Organism: Homo sapiens
Source: Harmonizome dataset HMDB Metabolites of Enzymes
Set type: metabolite
Association: protein-metabolite associations by manual literature curation
Measurement: association by literature curation

Genes (34):
- CD36 (CD36 molecule (CD36 blood group))
- APOB (apolipoprotein B)
- APOA5 (apolipoprotein A5)
- APOC3 (apolipoprotein C3)
- PNLIPRP2 (pancreatic lipase related protein 2 (gene/pseudogene))
- MOGAT2 (monoacylglycerol O-acyltransferase 2)
- CEL (carboxyl ester lipase)
- LIPE (lipase E, hormone sensitive type)
- CPT1A (carnitine palmitoyltransferase 1A)
- PNLIPRP1 (pancreatic lipase related protein 1)
- P4HB (prolyl 4-hydroxylase subunit beta)
- LPL (lipoprotein lipase)
- APOA1 (apolipoprotein A1)
- LIPA (lipase A, lysosomal acid type)
- PNPLA4 (patatin like domain 4, phospholipase and triacylglycerol lipase)
- MTTP (microsomal triglyceride transfer protein)
- DGAT1 (diacylglycerol O-acyltransferase 1)
- CES1 (carboxylesterase 1)
- LIPF (lipase F, gastric type)
- SLC27A1 (solute carrier family 27 member 1)
- DGAT2 (diacylglycerol O-acyltransferase 2)
- PNPLA3 (patatin like domain 3, 1-acylglycerol-3-phosphate O-acyltransferase)
- MOGAT3 (monoacylglycerol O-acyltransferase 3)
- APOE (apolipoprotein E)
- PNLIP (pancreatic lipase)
- LIPG (lipase G, endothelial type)
- CETP (cholesteryl ester transfer protein)
- MGLL (monoglyceride lipase)
- LIPC (lipase C, hepatic type)
- PLB1 (phospholipase B1)
- CPT1B (carnitine palmitoyltransferase 1B)
- CPT2 (carnitine palmitoyltransferase 2)
- APOA4 (apolipoprotein A4)
- MOGAT1 (monoacylglycerol O-acyltransferase 1)

Gene list: TG(20:5(5Z,8Z,11Z,14Z,17Z)/o-18:0/20:5(5Z,8Z,11Z,14Z,17Z))
Link: http://www.hmdb.ca/metabolites/HMDB55801
